Organism: Homo sapiens
Source: GenCC gene-disease validity submissions

Genes (1):
- MTX2 (metaxin 2): definitive (autosomal recessive, ClinGen) PMID:32917887 PMID:36269149; strong (autosomal recessive, Labcorp Genetics (formerly Invitae)) PMID:32917887; strong (autosomal recessive, PanelApp Australia) PMID:32917887; supportive (autosomal recessive, Orphanet) PMID:36269149

Disease: mandibuloacral dysplasia progeroid syndrome
Identifier: MONDO:0030880
